Disease: insulinoma
Species: Homo sapiens
Database: Rat Genome Database disease ontology annotations
Description: A pancreatic cystadenoma that is characterized by the overproduction of insulin.
Identifier: DOID:3892
Synonyms: beta-cell adenoma; beta-cell adenomas; beta-cell tumor; insulinomas; insulinoma tumor suppressor gene locus; insulin-producing tumor of islet cells
Parent terms: is a pancreatic cystadenoma; is a Islet Cell Adenoma
Evidence codes: EXP inferred from experiment; IDA direct assay; IEP expression pattern; ISO sequence orthology

Genes annotated directly (12):
- INS (insulin): IDA PMID:2565624; IDA PMID:8175958
- SLC2A2 (solute carrier family 2 member 2): IEP PMID:12114701; IEP PMID:8421107
- TGFA (transforming growth factor alpha): IEP PMID:8712689
- BTC (betacellulin): IEP PMID:10724350
- CXCL12 (C-X-C motif chemokine ligand 12): IEP PMID:19013212
- NCAM1 (neural cell adhesion molecule 1): IEP PMID:8972754
- CUX1 (cut like homeobox 1): disease progression, ISO PMID:25248790 | exacerbates, IEP PMID:25248790
- ADM (adrenomedullin): IEP PMID:11331218
- RPS15 (ribosomal protein S15): ISO PMID:3019805
- TGFB1 (transforming growth factor beta 1): IEP PMID:18058603
- CD40 (CD40 molecule): ISO PMID:17982058
- MEN1 (menin 1): EXP from CTD PMID:17961653; ISO PMID:19208834; ISO PMID:20138042 | disease progression, ISO PMID:12941803
